Gene set: Abnormal Metatarsal Bone Morphology MP:0003072
Species: Mus musculus
Database: Enrichr library MGI Mammalian Phenotype Level 4 2024
Set type: genes associated with a phenotype
Resource: http://www.informatics.jax.org/

Genes (21):
Lnpk, Alkbh1, Hoxa13, Fgf18, Mmp9, Gli3, Sp3, Dlx5, Dlx6, Hoxd13, Gdf5, Fgr, Slc10a7, Cbfb, Foxc1, Rpl38, Bmpr1b, Ccp110, Scube3, Chsy1, Zbtb16
